zf-TRAF domain binding
Bos taurus, Gene Ontology annotations

Binding to a TRAF-type zinc finger domain of a protein.

Identifier: GO:0044198
Synonyms: TRAF-type zinc finger domain binding; zinc finger TRAF-type domain binding; zinc-finger-TRAF domain binding
Parent terms: is a protein domain specific binding
Aspect: molecular function
Evidence codes: IEA electronic annotation

Genes annotated directly (1):
- TRAF3IP3 (TRAF3 interacting protein 3): enables, IEA
